Gene set: regulation of epithelial cell migration
Species: Homo sapiens
Database: Harmonizome dataset GO Biological Process Annotations 2025
Description: Any process that modulates the frequency, rate or extent of epithelial cell migration. (Gene Ontology, GO_0010632)
Link: http://amigo.geneontology.org/amigo/term/GO:0010632
Set type: biological process
Association: gene-biological process associations from curated gene annotations
Measurement: association by literature curation

Genes (44):
ADIPOR1, ANKRD44, BMPR2, CAPN7, CLASP1, CLASP2, CORO1C, CTSH, DAB2IP, DOCK1, DOCK5, DUSP10, ENPP2, EVL, FGF10, GLIPR2, HDAC6, HIF1A, IFNG, IL4, INSL3, MACF1, MARVELD3, MCC, PFN1,
PFN2, PLCG1, PLCG2, PPM1F, PRKCE, PTK2, PTPN23, PTPRG, PTPRR, RAB11A, RAB25, RREB1, RTN4, SASH1, SOX9, SRC, TACSTD2, TGFB2, VIL1
